Gene set: PC(14:1(9Z)/18:1(11Z))
Species: Homo sapiens
Database: Harmonizome dataset HMDB Metabolites of Enzymes
Link: http://www.hmdb.ca/metabolites/HMDB07905
Set type: metabolite
Association: protein-metabolite associations by manual literature curation
Measurement: association by literature curation

Genes (77):
PITPNB, APOA5, ABCB4, CLC, LCAT, SGMS1, PCYT1A, PLA2G1B, PCYT1B, PLSCR5, PLD3, ATP8A1, PLTP, PLD2, PEMT, LPCAT2, PITPNA, ATP11C, PLA2G2E, PLA2G3, CEPT1, ATP8B2, PLA2G10, ATP10B, PLA2G12A,
PLA2G4A, LYPLA1, ATP10A, LPCAT1, LPCAT3, PLA2G4B, PITPNM2, PLA2G4D, ATP9A, ATP11B, PNPLA6, PLA2G2A, PEBP1, ATP8A2, PLD1, PLA2G2D, PEBP4, PLSCR4, PLSCR2, PITPNM1, PITPNM3, PLA2G4C, ATP8B1, PLA2G2C, LRAT,
ARFGAP1, PLA2G15, PLA2G6, ATP8B4, PCTP, PLD6, SCGB1A1, MOGAT2, SGMS2, PLA2G5, PLA2G12B, PLCD3, PLA2G4F, PTDSS1, PLD4, PLA2G2F, LYPLA2, PLA2G4E, PLB1, PLSCR3, BDH1, ATP11A, ATP8B3, ATP10D, CHKA,
CHPT1, PLSCR1
